Organism: Homo sapiens
Source: Harmonizome dataset HMDB Metabolites of Enzymes
Set type: metabolite
Association: protein-metabolite associations by manual literature curation
Measurement: association by literature curation

Genes (34):
CETP LIPG P4HB MOGAT2 APOA4 LIPE APOA5 PNLIPRP2 PNLIPRP1 MOGAT1 CPT1B CES1 LIPF LPL APOC3 LIPC CPT2 SLC27A1 MTTP APOE PNPLA4 LIPA APOB CEL PLB1
MGLL DGAT1 PNLIP PNPLA3 CD36 APOA1 DGAT2 CPT1A MOGAT3

Gene set: TG(18:3(9Z,12Z,15Z)/20:2n6/o-18:0)
Link: http://www.hmdb.ca/metabolites/HMDB55273
